Vigna mungo: curated Gene Ontology annotations
Source: UniProt-GOA
Evidence codes: ISS sequence or structural similarity

alpha-amylase activity (molecular function, GO:0004556)
- AMY1.1 (Alpha-amylase): enables, ISS
